Organism: Caenorhabditis elegans
Source: WormEnrichr library PPI Hubs BioGRID 2018
Set type: interaction partners of the named gene

Genes (12):
- dad-1 (Dolichyl-diphosphooligosaccharide--protein glycosyltransferase subunit dad-1)
- pal-1 (Homeobox protein pal-1)
- rps-13 (Small ribosomal subunit protein uS15)
- tre-1 (Trehalase)
- ftt-2 (14-3-3 domain-containing protein;14-3-3-like protein 2)
- myo-1 (Myosin-1)
- prp-8 (Pre-mRNA-splicing factor 8 homolog)
- lipt-1 (BPL/LPL catalytic domain-containing protein)
- hmgr-1 (3-hydroxy-3-methylglutaryl coenzyme A reductase)
- gip-2 (Gamma-tubulin interacting protein 2)
- C44B7.5 (uncharacterized protein)
- tbb-2 (Tubulin beta-2 chain)

Set: tbg-1
